Organism: Homo sapiens
Source: DrugCentral

Targets (5):
- SRD5A2 (steroid 5 alpha-reductase 2): inhibitor; mechanism of action; pIC50 8.26; enzyme
- CYP2C9 (cytochrome P450 family 2 subfamily C member 9): pIC50 5.699; enzyme
- SRD5A1 (steroid 5 alpha-reductase 1): inhibitor; mechanism of action; pIC50 7.58; enzyme
- CYP2C19 (cytochrome P450 family 2 subfamily C member 19): pIC50 6; enzyme
- HSD3B1 (hydroxy-delta-5-steroid dehydrogenase, 3 beta- and steroid delta-isomerase 1): pKi 4.96; enzyme

Compound: finasteride
